PMC7674452-41598 2020 76891 MOESM1 ESM.xlsx-Enrichment Down-Reg genes-Unnamed 20
Homo sapiens, Enrichr library Rummagene signatures

Study: PMC7674452
Set type: gene sets mined from supplementary tables of open-access papers
Resource: https://rummagene.com/

Labelled down (26):
PPP2R5C, ATP6V1F, TRIM37, SLC25A4, B3GNT2, ATP6V0A1, NDUFA2, CAP2, VCAM1, NSF, PIP5K1B, CERS6, ACTR2, PSMC2, VAV3, NDUFS1, RAN, ATP6V1D, PSMD2, CSNK1D, TIMM8B, YWHAH, PRKACB, UQCRC2, NDUFA5,
YWHAZ
